# JAK INHIBITOR 17B

Organism: Homo sapiens
Source: DGIdb

Targets (4):
- JAK1 (Janus kinase 1): inhibitor; GuideToPharmacology
- JAK2 (Janus kinase 2): inhibitor; GuideToPharmacology
- JAK3 (Janus kinase 3): inhibitor; GuideToPharmacology
- TYK2 (tyrosine kinase 2): inhibitor; GuideToPharmacology
